Clomethiazole
Homo sapiens, DSigDB

Evidence: text mining of abstracts

Genes named with it (1):
- CYP2C8 (cytochrome P450 family 2 subfamily C member 8): PMID 23421770, 23023167, 23400919, 24717297, 24500986, 24892905
